URI1
Homo sapiens, Harmonizome dataset Pathway Commons Protein-Protein Interactions

URI1, prefoldin-like chaperone. This gene encodes member of the prefoldin family of molecular chaperones. The encoded protein functions as a scaffolding protein and plays roles in ubiquitination and transcription, in part though interactions with the RNA polymerase II subunit RPB5. This gene may play a role in multiple malignancies including ovarian cancer and hepatocellular carcinoma. Alternatively spliced transcript variants encoding multiple isoforms have been observed for this gene, and a pseudogene of this gene is located on the long arm of chromosome 22. [provided by RefSeq, Nov 2011] (NCBI Entrez Gene Database, 8725)

Link: http://www.ncbi.nlm.nih.gov/gene/8725
Set type: interacting protein
Association: protein-protein associations from low-throughput or high-throughput protein-protein interaction data
Measurement: association by data aggregation

Genes (148):
PPP1CB, GTF2F2, TP53BP2, PPP1R13B, CAD, MAP3K3, STUB1, POLR2C, DIAPH1, PPP1R10, CPSF6, PLCE1, ZNHIT2, PPP3CB, DNAAF10, PTGES3, MYLK2, FLII, FKBP6, RIF1, PPP2R1A, MKI67, NUDCD3, APP, CPSF1,
TELO2, PPP1R13L, TTI1, CALD1, HNRNPK, POLR2E, TTC9C, SCRIB, EPRS1, ATF7, NRF1, HSF2, SNRNP200, SACK1H, TOX4, PDRG1, PAF1, LMTK2, GPN1, HSP90AB1, PHGDH, SRSF7, STAP1, WBP2, CHORDC1,
CDK2, HNRNPUL1, GTF2F1, CACYBP, CCDC85C, NEDD4, PPP1R11, CCDC85B, DHX30, PRR14L, NUDT21, CSNK1A1, TPRN, DYNC1H1, PPP1R9B, TRRAP, PRPS1, YBX1, PFDN5, SKP2, TAB1, CCDC117, EFTUD2, SUGT1, POLR2A,
PPP1CC, POLR2B, RRP1B, WDR82, PIH1D1, UXT, SHOC2, CDC37, USP19, HNRNPL, TAB2, KIF18A, NUDC, PPP1R2, UNC45A, PPP1R9A, HNRNPU, ACTA2, PPP1CA, TFIP11, ERBIN, RPS3A, PPP1R7, PFDN2, PPP1R18,
FKBP4, ITCH, DDX3X, THRAP3, NUP50, HSP90AA1, DPCD, CNST, STIP1, ZFYVE9, MYH9, ADISSP, RPAP2, AIP, YLPM1, IKBKG, PSMD2, PRPF8, RPS6KB1, CHTF18, TTC4, TOMM34, RUVBL2, AMOTL1, CNOT6,
BAG2, POLR3A, PFDN6, CDCA2, AHSA1, CHUK, RUVBL1, LEO1, FKBP5, PRKDC, PPP1R8, CEP97, CDC73, SMARCC1, RPAP3, HSPA8, CDK11A, DMAP1, ARID1A, UBC, CTR9, PPP5C, RAPGEF2
